microRNA set: SLC25A36
Species: Homo sapiens
Database: miEAA, NPInter mature

microRNAs (90):
- hsa-miR-106a-3p
- hsa-miR-106b-3p
- hsa-miR-1183
- hsa-miR-1193
- hsa-miR-1253
- hsa-miR-1272
- hsa-miR-1283
- hsa-miR-129-5p
- hsa-miR-1298-5p
- hsa-miR-130a-3p
- hsa-miR-132-3p
- hsa-miR-135b-5p
- hsa-miR-145-3p
- hsa-miR-149-3p
- hsa-miR-17-3p
- hsa-miR-182-3p
- hsa-miR-190a-5p
- hsa-miR-190b-5p
- hsa-miR-199a-5p
- hsa-miR-199b-5p
- hsa-miR-204-3p
- hsa-miR-20a-3p
- hsa-miR-20b-3p
- hsa-miR-211-3p
- hsa-miR-212-5p
- hsa-miR-218-2-3p
- hsa-miR-23a-3p
- hsa-miR-23b-3p
- hsa-miR-23c
- hsa-miR-299-3p
- hsa-miR-302a-3p
- hsa-miR-302b-3p
- hsa-miR-302c-3p
- hsa-miR-302d-3p
- hsa-miR-302e
- hsa-miR-30c-1-3p
- hsa-miR-30c-2-3p
- hsa-miR-3129-5p
- hsa-miR-3131
- hsa-miR-3136-5p
- hsa-miR-3143
- hsa-miR-3152-3p
- hsa-miR-323a-3p
- hsa-miR-338-3p
- hsa-miR-33a-3p
- hsa-miR-340-5p
- hsa-miR-372-3p
- hsa-miR-373-3p
- hsa-miR-374a-3p
- hsa-miR-374b-3p
- hsa-miR-382-3p
- hsa-miR-423-3p
- hsa-miR-4276
- hsa-miR-4302
- hsa-miR-4307
- hsa-miR-4318
- hsa-miR-466
- hsa-miR-491-3p
- hsa-miR-493-3p
- hsa-miR-513b-5p
- hsa-miR-513c-5p
- hsa-miR-5195-3p
- hsa-miR-519d-3p
- hsa-miR-520a-3p
- hsa-miR-520b-3p
- hsa-miR-520c-3p
- hsa-miR-520d-3p
- hsa-miR-520e-3p
- hsa-miR-520g-3p
- hsa-miR-520h
- hsa-miR-524-3p
- hsa-miR-526b-3p
- hsa-miR-548a-3p
- hsa-miR-548c-3p
- hsa-miR-548e-3p
- hsa-miR-548f-3p
- hsa-miR-548x-3p
- hsa-miR-556-3p
- hsa-miR-561-3p
- hsa-miR-569
- hsa-miR-577
- hsa-miR-580-3p
- hsa-miR-582-3p
- hsa-miR-611
- hsa-miR-655-3p
- hsa-miR-664a-3p
- hsa-miR-711
- hsa-miR-92a-1-5p
- hsa-miR-93-3p
- hsa-miR-96-3p
